Relations of Homo sapiens CNIH1 in MSigDB transcription factor motif sets, through Pathway Commons

CNIH1 has its expression controlled by CUX1; HNF4A; IRF1; NRF1.